Organism: Homo sapiens
Source: Enrichr library Jensen COMPARTMENTS
Set type: proteins located in a subcellular compartment
Resource: http://compartments.jensenlab.org/

Genes (15):
WDR45B ATG2A ATG16L1 RAB1B ATG5 RB1CC1 WIPI1 WIPI2 ULK2 ATG14 WDR45 ATG2B ATG12 STBD1 ULK1

Gene list: pre-autophagosomal structure membrane
